Gene set: Dihydroergotamine
Species: Homo sapiens
Database: Enrichr library MAGMA Drugs and Diseases
Set type: genes mapped to variants associated with a trait
Resource: https://github.com/nybell/drugsets/tree/main/DATA/GENESETS

Genes (10):
DRD1, HTR1E, HTR7, DRD2, HTR2B, HTR1F, HTR1B, MAPT, HTR1D, ADRA2A
